# neuron projection regeneration (GO:0031102)

Organism: Caenorhabditis elegans
Source: WormEnrichr library GO Biological Process 2018
Set type: genes annotated to a Gene Ontology biological process

Genes (12):
svh-1, cebp-1, ced-10, mig-10, pmk-3, mkk-4, unc-34, tph-1, svh-2, dlk-1, mlk-1, fkh-9
